# lung large cell carcinoma

Organism: Mus musculus
Source: Alliance of Genome Resources disease annotations
Evidence codes: IEA electronic annotation

Associated genes (4):
- Chrna5 (cholinergic receptor, nicotinic, alpha polypeptide 5): marker via orthology, IEA based on CHRNA5 (Hsa)
- Mill1 (MHC I like leukocyte 1): marker via orthology, IEA based on MICA (Hsa)
- Mill2 (MHC I like leukocyte 2): marker via orthology, IEA based on MICA (Hsa)
- Ptpn13 (protein tyrosine phosphatase, non-receptor type 13): marker via orthology, IEA based on PTPN13 (Hsa)

Further genes annotated to more specific terms (1):
- Slc7a5 (solute carrier family 7 (cationic amino acid transporter, y+ system), member 5)

Identifier: DOID:4556
Synonyms: large cell carcinoma of lung
Parent terms: is a lung non-small cell carcinoma; is a large cell carcinoma
Child terms with annotated genes: large cell neuroendocrine carcinoma (1)
